ZNF215 (zinc finger protein 215)
Homo sapiens, ChEA3 tissue library, osteoblast

Content: genes co-expressed with the factor in samples of this tissue

Co-expressed genes (300):
ITGA5, ZNF697, EPHB1, TMED2, SURF4, P4HA2, KIAA1549L, ACLY, SEC23B, EDEM1, SEC61A1, YIPF5, DERL1, CHST11, REP15, TFRC, ELOVL6, STT3A, NCS1, CEP170, DOCK10, COPG1, TLCD3A, FICD, ASL,
TRIB1, IFNWP19, PFKP, DTNA, FERMT1, ULBP3, CDH2, CDYL2, PACSIN2, PLAUR, HAS2, P4HB, SPRYD7, DNAJC5, TUBB3, SLC35E1, DOK5, CHD1L, QRFP, FNTB, SLC35B4, GRB10, XYLT2, SUCO, PKNOX1,
LOXL2, CKAP4, EML1, GALNT4, GVINP1, ZNF526, ELOA, ATOSB, TENM3, CCIN, ANKRD27, RPN1, SND1, TBL2, CCNE1, SH2B3, NUP58, WSB2, HOMER1, LRRFIP1, GPR180, SLC15A4, ANO7, STC2, BCAR3,
ULBP2, COPA, KIF21A, EIF4H, TXNDC11, PREP, TGFBI, LRRC8C, STBD1, TMEM132B, IKBIP, TICAM2, SLC19A2, SSR3, PAPSS2, YKT6, CAP1, GNAI3, UBASH3B, ELOVL1, TTC4, LMAN1, B4GALT2, E2F7, KITLG,
GAREM2, NFATC2, TMED7, FURIN, NCLN, BX842568.2, LRP12, TBXAS1, TBC1D1, SLC35D4, ANO10, PTPRN, BRI3BP, BPNT2, DLEU7, RP11-73M18.2, ZNF823, GPAM, SLC39A7, GRB2, SH3BP4, JMJD6, ITGB3, HSPA5, CDR2L,
UBE3C, RP11-163O19.8, CAPZB, GZF1, MTCL3, SERPINE1, MGAT5, TXNDC5, RNF216P1, RNF34, MSN, VAX2, SRPRB, ARPC1A, SPRYD3, SYTL3, MIMS1, TLE3, NEIL2, AC008522.1, OPN1SW, ADAMTS4, SPTY2D1, XXBAC-BPG541D20.6, XXBAC-BCX360G3.2,
XXBAC-BPG554J19.2, MLEC, POP1, BFAR, KCTD5, RAB40C, PDCD11, FBXO45, FAM171A1, APCDD1L, ARFGAP3, CHSY1, CCM2, POLR3A, PPP2R1A, TAX1BP3, DPYSL4, PLOD1, CAPN2, ADAM19, FRMPD3, RPSAP52, PTPRF, TMED9, UFM1,
SIGLEC15, FTSJ1, PPIB, CHMP7, KLF7, RABL3, RP11-343C2.11, SHLD2P3, ZNF474, HK1, KIAA0408, CEP120, BZW2, KDELR3, LIMS1, PI4K2B, IL21R, BMS1, PDIA6, GYS1, FOXD1, MINAR1, SELENOI, SLC2A13, CTC-359D24.3,
METAP1, NMNAT2, LCN1, YRDC, PCDHGC5, SLC25A15, ENTPD7, SGTB, MAP2K1, R3HCC1L, NLN, COL22A1, SRD5A3, VDAC1, SLC16A3, UAP1, CA12, RP11-598P20.3, CEP170P1, EPB41L3, SELENOS, SUSD5, SEMA7A, SERTAD3, TSPAN13,
GTF2H3, OTOGL, EMC1, SMIM21, CRPPA, LARGE1, CENPBD2P, KIF3C, ADGRL4, NGF, ARF6, RPS6KA6, CFAP58, HBEGF, C8orf48, CLDN14, P4HA1, RAB10, RAB11FIP5, ADAMTS6, GLTP, MSANTD3-TMEFF1, WDR3, TBC1D9, SSR1,
CEMIP2, ORC5, SEC23A, RAB3B, PICALM, MICAL2, CGB8, TNPO3, CCNJL, IPPK, RP11-49K24.6, DCBLD2, FAM47E-STBD1, CPLANE2, SLC35B2, LAMC2, ST3GAL1, LIMS3, UBE2G1, NUS1, CDK2AP1, MGAT2, FRYL, VIM, MAPKAP1,
SLC2A1, SMTN, BRF2, HDLBP, AKR7A2P1, ASAH2, WNT5B, ALDH18A1, ANO1, AC090094.1, RP11-453E17.3, NAA25, ENTPD6, FITM2, GOLT1B, SLC45A3, RNF4, GRSF1, RP11-478C6.6, RASA3, PDIA4, ADGRG1, SH3BP5L, HYOU1, AC006987.4
